Signature: Breast_Doane06_57genes
Species: Homo sapiens
Database: GeneSigDB
Description: SuppTable 2. Up Regulation in ER N
Tissue: Breast
Study organism: Human
Platform: affy_U133A
Source paper: PMID 16491124, SuppTable21

Genes (48):
- S100A8 (S100 calcium binding protein A8)
- COL9A3 (collagen type IX alpha 3 chain)
- FOXC1 (forkhead box C1)
- MID1 (midline 1)
- FABP7 (fatty acid binding protein 7)
- ART3 (ADP-ribosyltransferase 3 (inactive))
- BBOX1 (gamma-butyrobetaine hydroxylase 1)
- DSC2 (desmocollin 2)
- TTLL4 (tubulin tyrosine ligase like 4)
- VGLL1 (vestigial like family member 1)
- GAL (galanin and GMAP prepropeptide)
- TTYH1 (tweety family member 1)
- CRYAB (crystallin alpha B)
- SFRP1 (secreted frizzled related protein 1)
- KRT6B (keratin 6B)
- PALS2 (protein associated with LIN7 2, MAGUK p55 family member)
- PSAT1 (phosphoserine aminotransferase 1)
- SERPINB5 (serpin family B member 5)
- UGT8 (UDP glycosyltransferase 8)
- PAX6 (paired box 6)
- PLAAT1 (phospholipase A and acyltransferase 1)
- ROPN1B (rhophilin associated tail protein 1B)
- EN1 (engrailed homeobox 1)
- SLPI (secretory leukocyte peptidase inhibitor)
- ZIC1 (Zic family zinc finger 1)
- MMP7 (matrix metallopeptidase 7)
- CXCL8 (C-X-C motif chemokine ligand 8)
- MSLN (mesothelin)
- ELF5 (E74 like ETS transcription factor 5)
- GABRP (gamma-aminobutyric acid type A receptor subunit pi)
- SOD2 (superoxide dismutase 2)
- SCRG1 (stimulator of chondrogenesis 1)
- RARRES1 (retinoic acid receptor responder 1)
- BCL11A (BCL11 transcription factor A)
- IGF2BP3 (insulin like growth factor 2 mRNA binding protein 3)
- GABBR2 (gamma-aminobutyric acid type B receptor subunit 2)
- CHST3 (carbohydrate sulfotransferase 3)
- KRT16 (keratin 16)
- KRT5 (keratin 5)
- SOX11 (SRY-box transcription factor 11)
- EGFR (epidermal growth factor receptor)
- BMAL2 (basic helix-loop-helix ARNT like 2)
- RAB4B (RAB4B, member RAS oncogene family)
- LY6D (lymphocyte antigen 6 family member D)
- PGBD5 (piggyBac transposable element derived 5)
- GJB3 (gap junction protein beta 3)
- UPP1 (uridine phosphorylase 1)
- ASS1 (argininosuccinate synthase 1)
